# dpy-26 (Condensin complex subunit dpy-26)

Organism: Caenorhabditis elegans
Source: ChIP-Atlas target genes
Method: ChIP-seq peaks within 1 kb of the transcription start site, averaged over public experiments; at most 1,000 genes are listed

Genes ranked by mean peak score (1000):
C26H9A.3, Y62H9A.9, trf-2, C55C3.8, sec-15, C28G1.2, serp-1.1, Y62E10A.3, Y80D4G.2, nhr-255, C04A11.5, fbxb-58, T13C5.6, C14F11.7, F55G7.1, ins-39, F17E5.2, C27C12.4, C27C12.1, col-181, lmp-1, epg-7, Y57G11C.8, pkhm-2, mans-3,
Y8A9A.2, frm-5.2, sms-2, arr-1, madd-3, trap-2, ile-2, prx-1, mgrn-1, sucl-1, apa-2, puf-9, atat-2, T27A8.7, phf-34, C14A11.9, nfya-1, lsd-1, clec-9, sdc-2, set-20, F46H5.2, Y62H9A.7, eor-2, hsp-3,
C15H9.5, dpy-23, F13C5.2, ucr-2.1, nmat-1, coel-1, R11.4, glit-1, dnj-14, selt-1.1, Y51B9A.5, rpl-11.2, dhhc-9, bet-2, adm-2, cnnm-2, R04E5.9, C02B8.6, sre-47, vang-1, ZC13.1, F28C10.3, stau-1, sec-22, M02F4.2,
zfp-3, snx-1, myrf-2, F39E9.14, ZC506.1, uggt-1, F46H5.4, C18B2.4, klp-13, asb-2, C18B12.4, W05H9.4, lgl-1, twf-2, egl-17, ets-5, pab-2, sor-3, gfi-3, M163.8, M163.11, C31E10.6, C31E10.5, spc-1, sec-16A.2,
memb-1, vha-12, rga-8, hst-6, unc-58, erd-2.1, F28H6.7, M02D8.3, nas-10, fbxl-4, sax-1, tmem-24, R11G1.2, cyn-8, mdt-1.2, unc-97, nucb-1, C02F12.8, rbc-1, mboa-7, git-1, fbxa-75, nhr-32, nra-3, dpy-22,
F39C12.1, C36E6.2, wshc-2, kin-29, clec-223, syd-2, K07E3.2, cdk-11.2, ZK1053.2, F40B5.2, bltp-3B, C24H10.2, C29F7.3, F10D7.5, F18H3.1, cebp-1, pdi-6, K08D8.6, K08D8.1, Y61B8B.3, mtm-5, Y34B4A.7, F09C8.2, sav-1, trpp-9,
unc-84, epn-1, col-185, suca-1, prmn-1, F08B12.11, snrp-40.1, pfn-2, F08G12.3, sym-4, spat-3, C15H9.4, gob-1, C02B8.7, F16B12.6, immt-1, sdc-1, gly-13, B0416.7, nhr-1, C01C4.3, rsd-3, F48F7.6, H35N09.2, H35N09.1,
vha-15, ftt-2, atf-6, ife-4, vps-45, eef-1A.2, ucr-2.2, F57G12.1, utx-1, pqn-15, srd-43, B0272.3, C52B9.4, bra-1, F31B12.3, nhr-48, smcl-1, pqn-39, F28H6.4, sdha-1, unc-115, srh-246, C33A11.2, mek-1, T07F12.2,
F13C5.1, grk-1, F19C6.2, glr-6, dhs-25, D1005.4, D1005.10, gly-12, ZK154.4, C03A3.2, dhhc-10, sel-12, R07E4.5, R07E4.3, oga-1, zipt-7.2, mbk-1, apm-3, F53B3.5, aps-2, M60.6, hyl-2, ift-81, ags-3, tbc-1,
flwr-1, rab-14, nipi-3, dhhc-14, ceh-39, T26C11.9, idh-2, C34F6.7, C34F6.5, ent-2, C05D9.7, F40F4.7, clc-23, F52D2.7, H40L08.1, F09B12.5, acl-12, rbg-1, plp-2, coh-1, C04C11.25, dnj-7, rab-6.2, C23F12.4, tag-294,
T22B7.4, sym-3, meg-4, snx-17, taf-11.1, T24D8.6, dhhc-1, aak-2, taf-3, ife-2, pix-1, cal-5, ccd-5, F52H2.1, C09B7.2, Y34B4A.2, C36B7.6, rgs-8.2, T14G11.1, mdl-1, lnp-1, C03A3.1, rgs-8.1, K09E9.4, ZK816.3,
lsy-2, Y39E4B.6, gcc-1, H28G03.2, F16B12.4, K04C1.2, acl-4, meg-3, Y40A1A.2, T04F8.2, ekl-5, C25A11.2, lgc-26, wdr-5.2, F02C12.3, chtl-1, lin-15B, mct-6, hpk-1, htt-1, akt-2, tmbi-4, sir-2.2, F35A5.8, Y23H5B.3,
Y1A5A.1, C36E8.6, C53B7.6, F17H10.1, tsp-9, lpr-3, F48B9.8, aco-1, C14A11.2, chup-1, F47G3.4, tos-1, F12D9.2, Y49A10A.2, nhr-35, ivns-1, F55G7.5, rgs-6, sek-4, jkk-1, lact-7, sem-5, mrp-5, nhx-5, jmjd-3.3,
cbp-1, F54B11.5, F16B12.1, C33G3.6, W04G3.5, Y57G11C.1130, F53H4.6, got-2.2, sec-3, ugt-50, pdi-2, C17H11.2, mksr-1, F54E4.3, K02A6.3, ztf-13, Y47H10A.4, atf-4, T04C10.11, M163.1, inx-3, mom-1, lev-9, hst-2, nhr-40,
tbc-11, pifk-1B, nrde-3, T26C11.4, F11C1.7, spcs-3, K12H4.5, K12H4.3, inx-2, AC8.3, AC8.10, asp-19, C53C11.4, F13E6.1, hrg-1, K07E3.1, abl-1, ZC8.6, vav-1, mxl-3, dyn-1, attf-5, F47G3.3, hid-1, rme-4,
nspc-18, ergi-2, idhb-1, F11C1.1, his-24, T04G9.6, C16B8.3, tasp-1, rnf-113, K01G5.10, fubl-3, R07E3.4, pccb-1, dgk-2, sur-5, rpl-3, rabr-1, F35H12.1, set-6, C03F11.4, Y71A12B.12, Y105C5A.10, piki-1, C29F7.2, dct-11,
ipla-2, pek-1, taf-7.1, C55B6.1, AC8.11, set-30, sto-4, R08E3.3, W01C8.5, F42F12.14, F42F12.11, F15G9.5, bcat-1, sru-48, metl-9, C16H3.3, rgs-2, F54B11.9, F54B11.8, T09B9.4, rund-1, cgef-1, calu-1, F46H5.3, F23A7.1,
C15H9.9, rme-6, pigx-1, glr-8, cdf-1, F59C12.4, cst-1, C18A11.3, C52G5.2, age-1, tag-275, vwa-8, cst-2, C24A8.6, fbxa-141, F22F1.3, elk-2, tag-123, skr-21, K04C1.3, F20D1.3, smvt-1, gln-1, scd-1, mai-1,
gpd-2, daf-3, tatn-1, usp-33, gas-1, fln-2, blos-8, W05H7.1, gap-2, srdf-2.2, Y7A5A.6, Y7A5A.25, C44C10.11, C11G6.2, fbxa-221, R04A9.9, asns-2, atrn-1, T23C6.4, C34F6.9, C49F5.6, ndrr-2, ser-2, cytb-5.1, C04A2.15,
F31A3.5, F43B10.1, ceh-93, F44E5.4, lbp-2, lbp-1, K09C4.10, aex-3, F09E10.6, cas-1, act-4, aat-3, shc-3, mob-2, nfki-1, sur-7, clc-2, C04E7.3, C11E4.8, mrp-2, F53B1.2, T10B10.4, str-52, srbc-20, T24B8.3,
wdr-54, K11G12.6, C26B9.1, alg-1, hil-3, vem-1, C04A11.2, F08G12.5, crt-1, ZK470.2, spr-3, ced-8, K09E9.3, nkat-3, mocs-1, F09E10.7, tag-52, C03H12.1, rgs-9, hpl-1, zip-11, cTel55X.1, aakb-1, F44E7.5, noca-2,
R04A9.3, gcy-9, tba-1, cox-5B, igcm-3, T02E1.2, T13G4.4, F57G12.2, F40E10.5, atg-2, pcyt-1, itm-2, csb-1, F53H4.4, dlg-1, C16E9.2, pck-2, znf-474, mes-1, C44C1.1, srd-44, C36B7.3, epc-1, Y111B2A.12, K12H4.6,
Y41E3.13, ergi-3, F11D5.1, fah-1, rpl-35, nlf-1, F55A4.13, K10B3.5, lgc-47, klp-6, ncam-1, his-68, his-67, alg-5, R08B4.3, famk-1, H03A11.13, mrp-4, B0284.3, T01C8.2, mlc-2, sym-1, hosl-1, gmap-1, F28B4.4,
hsp-25, sre-23, T14G8.3, F44A6.4, F53B3.3, gakh-1, H18N23.2, tni-1, C35B8.3, mup-2, gid-2, F39D8.3, his-40, his-38, osm-11, ceh-40, F17A2.13, ttyh-1, fbxa-190, F56C3.7, lam-2, T18D3.9, T18D3.1, his-65, his-57,
his-47, sox-2, dim-1, crn-4, let-4, plpp-1.3, dao-4, ZC373.5, nhr-25, atg-16.1, paf-2, ZK402.2, ZK402.1, F55C5.17, xol-1, T14F9.2, sek-3, K01A12.3, tbc-18, F20B6.9, T01B4.3, his-66, his-58, sto-1, M02E1.1,
mrps-28, T14B1.1, M03B6.4, asp-4, cyp-31A2, W07G1.1, C14E2.11, peb-1, iff-2, F54C9.14, M79.2, F47B7.2, irk-1, C05A9.2, mab-7, cka-2, irld-1, C33E10.1, T09B9.1, F55A11.6, F14B8.6, nhr-141, F46C3.7, igcm-4, cye-1,
ZK1248.17, H41C03.3, vhl-1, F08G12.1, F49H12.3, F49H12.2, ptr-4, hlb-1, atx-2, ecps-1, K08B5.2, ZC449.4, rpl-15, K11H12.8, K11H12.1, sex-1, acr-2, C11H1.7, pat-9, T22E5.6, tnt-2, tsp-16, F01E11.20, gcy-33, cpr-9,
nhr-3, gpx-5, T18D3.6, unc-82, kqt-1, Y13C8A.1, F52B10.3, mrck-1, rps-3A, ifet-1, tmed-12, egg-5, Y102A11A.9, ncs-4, R04E5.8, T04F8.9, ceh-31, svh-5, clec-266, clec-122, cfim-2, C53H9.4, K09F5.4, F02C12.1, Y57G11C.5,
his-48, F56F10.1, his-6, his-5, T26A8.4, pdtf-1, C45B2.6, drap-1, lgc-11, mec-7, pqn-51, K11D12.14, chd-3, vps-52, ubql-1, pdi-3, mpk-2, unc-2, srx-125, mig-23, acs-17, F21H12.3, srt-28, C24B9.3, Y43F4A.4,
lin-14, unc-7, ergi-1, K08H2.4, R04E5.7, C05G5.7, T26C11.2, hsd-2, his-62, his-61, T27A10.2, R11G1.7, R11G1.11, pcdr-1, K09E3.7, skr-19, cdc-48.1, egl-30, ajm-1, F56C3.8, W06D11.1, abu-12, F56C3.1, pot-3, miz-1,
hst-3.2, C49F5.3, frm-7, ZK380.6, mdt-26, pgp-14, ZK154.6, ZK154.5, dhs-27, his-18, his-17, frpr-13, Y7A5A.2, Y7A5A.13, sorf-1, clc-3, din-1, ZK899.1, mig-15, mlt-9, F46C3.6, toca-1, C09B9.7, AH9.3, slc-17.6,
ints-8, unc-96, hel-1, C26D10.4, pdl-1, pmpl-1, rsp-2, rsp-1, F59D12.5, Y73B3A.4, F41B4.3, nssp-79, spe-15, pcrg-1, E04F6.6, B0563.6, wdr-83, tag-278, C14H10.2, ser-1, sma-5, K09A9.6, F23D12.10, tag-340, nhl-2,
Y59A8B.24, slt-1, nas-39, F47B10.8, his-4, his-3, Y81B9A.2, F01E11.3, C09G1.2, scrm-6, rps-19, hsr-9, sfxn-1.5, T27A10.6, C43H6.6, his-50, his-49, his-28, his-27, K06C4.1, F07B7.8, kin-2, twk-48, nhr-71, K02E10.6,
K02E10.4, F28B4.1, ser-7, ttr-6, H42K12.3, sid-5, C23H4.6, tbx-32, C25F6.1, dyf-7, acr-9, C40C9.3, chst-1, C41C4.9, C07D8.6, ZC53.1, wrt-3, F55D10.4, bbln-1, F48C5.2, C04B4.2, syx-2, ceh-21, unc-18, swsn-7,
got-1.2, nhr-91, C16C8.10, etfr-1, C33E10.10, ceh-89, C26B9.6, Y73B3A.1, C53C11.1, rol-1, C11E4.6, Y62H9A.16, F52G3.5, inx-1, pag-3, rgs-7, csq-1, eat-20, W09G10.9, srxa-9, K08B5.1, C26B9.3, snf-7, lin-59, ZK816.1,
cutl-21, C05D9.3, C46C11.4, F28F9.3, K10B3.1, C15C7.4, tbb-4, tag-30, let-92, ech-2, pgp-6, snr-4, twk-5, C05E11.2, nhr-28, aaim-1, ift-43, fut-3, sams-1, fkh-2, F49E2.5, pqn-65, eat-16, che-2, nhr-137,
dyc-1, F52H2.3, col-173, sdn-1, D1046.2, C14B9.3, ugt-57, ceh-30, K02E10.5, hsp-1, tsct-1, F35B3.7, attf-2, F09G2.2, unc-27, F52D1.2, C03B1.7, his-60, his-59, F22F1.2, C30G4.4, unc-98, apy-1, F08C6.18, aqp-7,
arf-1, C10A4.3, Y73B3A.20, his-32, his-31, ugt-24, C49A9.6, mig-38, F40F11.3, gst-27, gst-26, K08F11.1, nlp-4, F59C6.18, rrc-1, F34H10.4, eel-1, soc-3, psa-3, zchc-1A, R01E6.7, unc-85, C28G1.10, pqn-59, col-166,
F54D5.5, sft-4, vha-1, sqv-3, T22B7.22, hsp-16.41, hsp-16.2, apt-9, T01B10.5, T24D5.3, kin-20, xbp-1, K04G11.1, fipr-21, ttr-57, F46B3.23, sng-1, twk-28, ets-9, C49F8.14, F13D2.1, F33G12.3, nuc-1, tbc-7, W06H8.6,
tba-9, sul-1, lbp-3, K09C4.9, vha-13, cept-2, rei-2, Y75B12B.11, F47E1.2, C39D10.1, hrpa-2, B0310.1, ncs-7, fbxl-2, W01D2.3, wip-1, ppat-1, larp-1, F46C8.8, gsa-1, dve-1, Y18D10A.4, ska-3, rps-12, rpl-10a
